# negative regulation of establishment of Sertoli cell barrier

Organism: Mus musculus
Source: Gene Ontology annotations
Aspect: biological process
Evidence codes: ISO sequence orthology

Any process that stops, prevents or reduces the frequency, rate or extent of establishment of Sertoli cell barrier.

Genes annotated directly (1):
- Il1a (interleukin 1 alpha): involved in, ISO

Identifier: GO:1904445
Synonyms: down regulation of establishment of blood-testis barrier; down regulation of establishment of BTB; down regulation of establishment of SCB; down regulation of establishment of Sertoli cell barrier; down-regulation of establishment of blood-testis barrier; down-regulation of establishment of BTB
Parent terms: is a negative regulation of cell development; is a negative regulation of epithelial cell differentiation; is a regulation of establishment of Sertoli cell barrier; is a negative regulation of reproductive process
Regulates: negatively regulates establishment of Sertoli cell barrier
